Organism: Homo sapiens
Source: Enrichr library Rummagene transcription factors
Set type: gene sets mined from supplementary tables of open-access papers
Resource: https://rummagene.com/

Genes (10):
EGR1 NRF1 GATA3 SIN3A JUN FOS TBP CHD4 SREBF2 ZBTB7A

Set: PMC7426400-Data Sheet 1.docx-7-ATF1 ATF1
Study: PMC7426400
